Organism: Homo sapiens
Source: Gene Ontology annotations
Aspect: molecular function
Evidence codes: IBA biological aspect of ancestor; IEA electronic annotation; ISS sequence or structural similarity

Genes annotated directly (2):
- ACOX2: enables, IEA
- ACOX3: enables, ISS; IBA; IEA

GO term: pristanoyl-CoA oxidase activity
Catalysis of the reaction: (2S)-pristanoyl-CoA + O2 = (2E)-pristenoyl-CoA + H2O2.
Identifier: GO:0016402
Parent terms: is a acyl-CoA oxidase activity
